# Primary motor cortex cell, Primary motor cortex

Organism: Mus musculus
Source: CellMarker 2.0
Tissue: Primary motor cortex
Condition: normal

Marker genes (3):
- Fezf2 (Fez family zinc finger 2): experiment (PMID 34616066)
- Rorb (RAR-related orphan receptor beta): experiment (PMID 34616066)
- Rspo1 (R-spondin 1): experiment (PMID 34616066)

Papers: A transcriptomic and epigenomic cell atlas of the mouse primary motor cortex. Nature 2021 (PMID 34616066)
